# positive regulation of interleukin-12 production

Organism: Gallus gallus
Source: Gene Ontology annotations
Aspect: biological process
Evidence codes: IEA electronic annotation; ISS sequence or structural similarity

Any process that activates or increases the frequency, rate, or extent of interleukin-12 production.

Genes annotated directly (1):
- LEP (leptin): involved in, ISS

Genes annotated directly: involved in, IEA (11):
TLR3 LAPTM5 IRF5 HSPD1 PLCB1 MAPK14 IL12B MAPK11 TLR4 INFG ISL1

Identifier: GO:0032735
Synonyms: positive regulation of IL-12 production; up regulation of interleukin-12 production; up-regulation of interleukin-12 production; upregulation of interleukin-12 production
Parent terms: is a positive regulation of cytokine production; is a regulation of interleukin-12 production
Regulates: positively regulates interleukin-12 production
